Organism: Homo sapiens
Source: Enrichr library TISSUES Curated 2025 (part 2 of 2)
Set type: genes or proteins expressed in a tissue or cell type
Resource: https://tissues.jensenlab.org/Search

Genes, continued:
MDH2, MDP1, MEA1, MECOM, MECP2, MECR, MED12, MED13, MED15, MED20, MED21, MED8, MEF2A, MEF2D, MEIOC, MELTF, MEN1, MEPCE, MESD, METAP1, METAP2, METTL1, METTL13, METTL14, METTL22,
METTL3, METTL8, MFAP1, MFAP4, MFAP5, MFF, MFGE8, MFN1, MFN2, MGAT4A, MGAT5, MGLL, MGMT, MGST1, MGST2, MGST3, MIA3, MIB1, MIB2, MICAL2, MICAL3, MICALL1, MICALL2, MICB, MICOS13,
MIDEAS, MIER1, MIGA1, MIMS2, MINDY1, MINK1, MIPEP, MIURF, MKRN2, MLEC, MLF2, MLH1, MLXIPL, MMAA, MMAB, MMACHC, MMP12, MMP15, MMP19, MMP23B, MMP28, MMRN1, MMUT, MNAT1, MNDA,
MNMIP1, MNT, MOCOS, MOCS2, MOGAT1, MOGS, MON1A, MON2, MORC2, MORF4L2, MOSPD3, MOV10, MPC1, MPG, MPHOSPH10, MPHOSPH6, MPHOSPH8, MPND, MPO, MPP3, MPRIP, MPST, MPV17, MPZ, MPZL2,
MRAS, MRC1, MRC2, MRE11, MRGBP, MRGPRD, MRI1, MRM3, MRPL10, MRPL14, MRPL35, MRPL43, MRPL44, MRPL49, MRPL52, MRPS27, MRPS31, MRPS34, MRPS9, MRTFA, MRTFB, MS4A6A, MS4A6E, MSL1, MSL3,
MSLN, MSMO1, MSN, MSR1, MSRA, MSRB2, MSRB3, MSTO1, MSX2, MT1A, MT1E, MT1F, MT1G, MT1H, MT1X, MT2A, MTA1, MTA2, MTARC2, MTCH1, MTCH2, MTDH, MTFP1, MTFR1, MTFR1L,
MTG1, MTHFD1, MTHFD2, MTHFR, MTIF2, MTMR1, MTMR10, MTMR12, MTMR14, MTMR3, MTMR4, MTMR6, MTMR9, MTOR, MTR, MTRES1, MTRR, MTSS2, MTTP, MTUS1, MTUS2, MUSK, MVB12A, MVD, MVP,
MXRA8, MYB, MYBPC1, MYCBP2, MYCT1, MYD88, MYEF2, MYH10, MYH11, MYH14, MYH9, MYL1, MYL12A, MYL12B, MYL4, MYL6, MYL7, MYLK, MYO18A, MYO1B, MYO1E, MYO6, MYO7A, MYO9A, MYO9B,
MYORG, MYOT, MYRIP, MYSM1, MYT1, MZT2A, N4BP1, N4BP2L2, NAA10, NAA16, NAA20, NAA30, NAA38, NAA80, NAAA, NAALADL2, NAB1, NAB2, NACA, NADK, NADK2, NAGA, NAGK, NAGLU, NAGS,
NAIF1, NAIP, NAMPT, NANOS2, NANOS3, NANS, NAP1L1, NAP1L4, NAPG, NAPRT, NAPSA, NARS1, NARS2, NASP, NAT8, NAV1, NAV2, NAXD, NAXE, NBAS, NBPF1, NCAM1, NCAPG, NCBP1, NCBP3,
NCEH1, NCK1, NCKAP1L, NCKIPSD, NCOA2, NCOA3, NCOA5, NCOA6, NCOA7, NCOR1, NCOR2, NCSTN, NDE1, NDRG1, NDRG2, NDRG3, NDUFA1, NDUFA10, NDUFA12, NDUFA2, NDUFA3, NDUFA5, NDUFA7, NDUFA8, NDUFA9,
NDUFAB1, NDUFAF1, NDUFAF3, NDUFAF5, NDUFAF7, NDUFB1, NDUFB10, NDUFB11, NDUFB5, NDUFB9, NDUFS1, NDUFS2, NDUFS3, NDUFS5, NDUFS6, NDUFS8, NDUFV1, NDUFV2, NDUFV3, NECAB3, NECAP2, NECTIN1, NECTIN2, NECTIN4, NEDD4L,
NEFH, NEIL2, NEK1, NEK10, NEK3, NEK6, NEK7, NEK9, NELFA, NELFB, NELFE, NEMF, NEMP1, NENF, NEO1, NES, NEURL1B, NEXN, NF1, NFAT5, NFATC2, NFATC2IP, NFIA, NFIB, NFIL3,
NFIX, NFKB1, NFKB2, NFKBIB, NFRKB, NFS1, NFU1, NFYA, NGEF, NGFR, NHERF1, NHERF2, NHLRC2, NHP2, NHSL1, NHSL3, NIBAN1, NIBAN2, NID1, NID2, NIF3L1, NIPBL, NIPSNAP1, NIPSNAP3A, NIT1,
NIT2, NKRF, NKTR, NKX2-3, NKX2-5, NKX6-1, NLGN4Y, NLN, NMD3, NME6, NMNAT1, NMRK1, NMRK2, NMT1, NMT2, NNMT, NNT, NOB1, NOC2L, NOL3, NOL8, NOLC1, NOMO1, NONO, NOP10,
NOP14, NOP56, NOP58, NOS1AP, NOSIP, NOTCH2NLB, NOTUM, NPC1, NPC1L1, NPC2, NPEPL1, NPEPPS, NPIPB3, NPLOC4, NPM1, NPPB, NPPC, NPRL3, NPTN, NPY, NPY1R, NQO1, NQO2, NR0B2, NR1D1,
NR1H3, NR1I2, NR1I3, NR2F2, NR2F6, NR3C1, NR5A1, NR5A2, NRCAM, NRDC, NRG4, NRIP1, NRP1, NSDHL, NSF, NSFL1C, NSMCE1, NSMCE3, NSRP1, NSUN2, NT5C3B, NT5E, NTHL1, NTN1, NUB1,
NUCB1, NUCB2, NUCKS1, NUDC, NUDCD2, NUDCD3, NUDT16, NUDT2, NUDT21, NUDT6, NUFIP1, NUFIP2, NUMA1, NUMB, NUP107, NUP133, NUP153, NUP155, NUP160, NUP188, NUP205, NUP210, NUP214, NUP35, NUP50,
NUP58, NUP62, NUP85, NUP88, NUP93, NUP98, NUPR1, NUSAP1, NXN, OAS1, OAS2, OAT, OCIAD1, OCIAD2, OCLN, ODF2, ODR4, OFD1, OGDH, OGDHL, OGFR, OGN, OGT, OIT3, OLA1,
OLFML1, OMA1, OPA3, OPLAH, OPTN, ORAI1, ORC3, ORM1, ORM2, ORMDL2, OS9, OSBP, OSBPL11, OSBPL2, OSBPL3, OSBPL5, OSBPL6, OSBPL7, OSBPL8, OSBPL9, OSGIN1, OSR1, OSTF1, OSTM1, OTC,
OTUB1, OTUD4, OTUD5, OTUD7B, OVCA2, OXR1, OXSR1, P2RX4, P2RX7, P2RY4, P3H1, P4HA1, P4HB, PA2G4, PABIR1, PABIR2, PABIR3, PABPC4, PABPN1, PACS1, PACS2, PACSIN2, PACSIN3, PADI2, PADI4,
PAF1, PAFAH1B1, PAH, PAICS, PAK4, PALLD, PALM2AKAP2, PALM3, PALMD, PALS1, PANK2, PAOX, PAPLN, PAPOLA, PAPSS2, PARD3, PARD3B, PARG, PARK7, PARN, PARP1, PARP10, PARP11, PARP12, PARP14,
PARP15, PARP4, PARP8, PARS2, PARVA, PATJ, PATL1, PAWR, PAXBP1, PAXX, PBLD, PBRM1, PBX2, PBXIP1, PCBD1, PCBP1, PCBP2, PCCA, PCCB, PCDH1, PCDH12, PCDHB11, PCDHB16, PCDHGC3, PCF11,
PCGF5, PCGF6, PCIF1, PCK1, PCK2, PCM1, PCMT1, PCNA, PCNT, PCTP, PCYOX1, PCYT1A, PCYT2, PDAP1, PDCD4, PDCD5, PDCD6, PDCD6IP, PDE3A, PDE3B, PDE4DIP, PDE8A, PDGFB, PDHA1, PDHB,
PDHX, PDIA2, PDIA3, PDIA4, PDIA5, PDIA6, PDK2, PDK3, PDLIM1, PDLIM2, PDLIM3, PDLIM4, PDLIM5, PDLIM7, PDPK1, PDS5A, PDS5B, PDXDC1, PDXK, PDZK1, PDZRN4, PEA15, PEAK1, PEBP1, PECAM1,
PECR, PEG3, PELO, PELP1, PEMT, PEPD, PERP, PEX11A, PEX11B, PEX11G, PEX13, PEX14, PEX19, PEX2, PEX3, PEX5, PEX5L, PFAS, PFDN2, PFDN6, PFKFB1, PFKFB2, PFKL, PFKP, PFN1,
PGAM4, PGAP1, PGAP6, PGBD1, PGC, PGGHG, PGK1, PGLS, PGLYRP2, PGM1, PGM2, PGM2L1, PGM3, PGM5, PGRMC1, PGRMC2, PHACTR2, PHACTR4, PHAX, PHB1, PHB2, PHC3, PHF1, PHF10, PHF12,
PHF14, PHF2, PHF20L1, PHF23, PHF3, PHGDH, PHIP, PHKA2, PHKB, PHKG2, PHLDB1, PHLDB2, PHRF1, PHYH, PHYHD1, PHYHIPL, PHYKPL, PI4K2A, PI4K2B, PI4KA, PI4KB, PIAS1, PIBF1, PICALM, PID1,
PIEZO1, PIGK, PIGR, PIGT, PIK3AP1, PIK3C2A, PIK3C2G, PIK3CG, PILRA, PIM3, PINX1, PIP4P2, PIPOX, PITHD1, PITPNC1, PITPNM1, PITPNM2, PITPNM3, PITRM1, PITX1, PJA2, PKLR, PKM, PKN1, PKN2,
PKNOX1, PKP2, PKP4, PLA2G15, PLA2G1B, PLA2G2A, PLA2G2D, PLA2G4C, PLA2G6, PLAAT3, PLBD1, PLBD2, PLCB2, PLCB3, PLCD1, PLCD3, PLCE1, PLCH2, PLCL2, PLD3, PLEC, PLEKHA4, PLEKHA5, PLEKHA7, PLEKHB2,
PLEKHF2, PLEKHG2, PLEKHG3, PLEKHG5, PLEKHH3, PLEKHO1, PLEKHO2, PLG, PLGLB1, PLGLB2, PLIN1, PLIN2, PLIN3, PLIN4, PLIN5, PLN, PLOD1, PLOD2, PLOD3, PLPBP, PLPP5, PLPP6, PLPPR3, PLS1, PLS3,
PLSCR1, PLSCR4, PLTP, PLXDC2, PLXNA2, PLXNB1, PLXNB2, PLXND1, PM20D1, PML, PMM1, PMM2, PMP22, PMPCB, PMVK, PNCK, PNISR, PNKD, PNKP, PNLIP, PNLIPRP1, PNN, PNPLA2, PNPLA6, PNPLA7,
PNPO, PODN, PODXL, POF1B, POFUT1, POFUT4, POGLUT3, POGZ, POLDIP2, POLDIP3, POLE4, POLM, POLR1A, POLR1B, POLR1G, POLR2A, POLR2B, POLR2C, POLR2F, POLR3E, POLRMT, POMGNT1, POMT1, PON1, PON2,
PON3, POSTN, POTEF, POU2F1, POU3F2, POU5F1B, PPA1, PPA2, PPARA, PPARGC1A, PPBP, PPCS, PPFIA1, PPFIBP1, PPFIBP2, PPHLN1, PPIA, PPIB, PPID, PPIE, PPIG, PPIH, PPIL3, PPIL4, PPIP5K1,
PPIP5K2, PPL, PPM1A, PPM1B, PPM1G, PPM1K, PPME1, PPP1CA, PPP1CC, PPP1R10, PPP1R12A, PPP1R12C, PPP1R13B, PPP1R13L, PPP1R14A, PPP1R15B, PPP1R18, PPP1R1A, PPP1R3B, PPP1R3E, PPP1R3G, PPP1R7, PPP1R9B, PPP2CA, PPP2CB,
PPP2R1A, PPP2R1B, PPP2R2A, PPP2R5A, PPP3CA, PPP4R3A, PPP6C, PPP6R1, PPP6R2, PPP6R3, PPT1, PPY, PQBP1, PRAG1, PRAP1, PRCC, PRCP, PRDM2, PRDX1, PRDX2, PRDX3, PRDX4, PRDX5, PREB, PRELP,
PREX1, PRICKLE1, PRKAA1, PRKAB1, PRKAB2, PRKACB, PRKAG1, PRKAG2, PRKAR1A, PRKAR1B, PRKAR2A, PRKAR2B, PRKCA, PRKCB, PRKCD, PRKCH, PRKCI, PRKCQ, PRKCSH, PRKCZ, PRKD2, PRKDC, PRKG2, PRNP, PROC,
PROCR, PROS1, PROX1, PROZ, PRP4K, PRPF3, PRPF31, PRPF38A, PRPF39, PRPF40A, PRPF40B, PRPF6, PRPF8, PRPH2, PRPSAP1, PRPSAP2, PRR12, PRR14, PRR5, PRRC1, PRRC2A, PRRC2B, PRRC2C, PRRG4, PRSS22,
PRSS3, PRSS36, PRUNE2, PRXL2A, PSD3, PSD4, PSEN2, PSG11, PSG6, PSG7, PSIP1, PSMA1, PSMA2, PSMA3, PSMA4, PSMA5, PSMA6, PSMA7, PSMB10, PSMB3, PSMB4, PSMB5, PSMB7, PSMB8, PSMB9,
PSMC1, PSMC2, PSMC3, PSMC4, PSMC5, PSMC6, PSMD1, PSMD10, PSMD11, PSMD12, PSMD13, PSMD14, PSMD2, PSMD3, PSMD4, PSMD5, PSMD6, PSMD7, PSMD9, PSME1, PSME2, PSMF1, PSPC1, PTBP1, PTCD3,
PTDSS2, PTEN, PTER, PTGDS, PTGER1, PTGES, PTGES2, PTGES3, PTGFR, PTGFRN, PTGIR, PTGR1, PTGR2, PTH1R, PTHLH, PTK7, PTMA, PTMS, PTOV1, PTP4A1, PTPN11, PTPN12, PTPN13, PTPN18, PTPN2,
PTPN21, PTPN23, PTPN3, PTPN9, PTPRA, PTPRC, PTPRCAP, PTPRF, PTPRJ, PTPRK, PTPRN, PTPRN2, PTPRS, PTPRU, PTPRZ1, PTRHD1, PTS, PUF60, PUM1, PUM2, PURA, PURB, PUS1, PUS3, PVR,
PVRIG, PWP1, PWWP2A, PXDN, PXMP4, PYCARD, PYGB, PYGL, PYGO2, PYM1, PYURF, PZP, QARS1, QDPR, QKI, QPCT, QPRT, QRICH1, QSER1, QSOX2, R3HDM2, RAB11FIP1, RAB11FIP5, RAB14, RAB17,
RAB1B, RAB24, RAB25, RAB34, RAB39B, RAB3GAP1, RAB3IL1, RAB3IP, RAB6A, RAB7A, RAB8A, RAB9A, RABEP1, RABEP2, RABGEF1, RABL3, RABL6, RACK1, RAD17, RAD21, RAD23A, RAD23B, RAD50, RAD9A, RAI14,
RALGAPA1, RALGAPA2, RALGAPB, RALGPS1, RALGPS2, RALY, RAMP2, RAN, RANBP1, RANBP10, RANBP2, RANBP3, RAP1GAP, RAP1GAP2, RAPGEF1, RAPGEF2, RAPH1, RARB, RARS1, RASA3, RASA4, RASAL2, RASAL3, RASD1, RASIP1,
RAVER1, RB1, RB1CC1, RBBP4, RBBP6, RBBP7, RBBP9, RBFOX2, RBL2, RBM10, RBM12B, RBM14-RBM4, RBM15, RBM15B, RBM17, RBM25, RBM26, RBM27, RBM3, RBM33, RBM39, RBM4, RBM5, RBM6, RBM7,
RBM8A, RBMX2, RBMXL1, RBP1, RBP4, RBP5, RBP7, RBSN, RC3H1, RCAN2, RCC1, RCN1, RCN3, RCSD1, RDH11, RDH13, RDH16, RDX, RECQL, RECQL5, REEP1, REEP4, REEP5, REEP6, REG1A,
REG1B, REG3A, REG3G, RELCH, RELL1, RELN, REPS1, REPS2, RER1, RERE, RESF1, RESP18, RETREG2, RETREG3, REXO2, REXO4, RFC2, RFC5, RFESD, RFFL, RFLNB, RFTN1, RFX1, RFX7, RGL2,
RGL3, RGN, RGS10, RGS18, RGS19, RGS3, RGS5, RHAG, RHBDD1, RHBDF2, RHBG, RHNO1, RHOT1, RHPN2, RIC1, RIC8A, RICTOR, RIDA, RILPL1, RIMKLA, RIN2, RING1, RINT1, RIPK1, RIPK2,
RIPOR1, RMDN1, RMDN2, RMDN3, RMND1, RNASE1, RNASE2, RNASE3, RNASE4, RNASEH1, RNASEH2A, RNASET2, RNF10, RNF11, RNF113A, RNF115, RNF121, RNF122, RNF130, RNF139, RNF141, RNF167, RNF169, RNF170, RNF185,
RNF186, RNF19A, RNF20, RNF213, RNF31, RNF40, RNF5, RNPC3, RNPEP, RNPEPL1, ROBO4, ROCK1, ROCK2, RPA3, RPAP1, RPAP3, RPIA, RPL10A, RPL11, RPL12, RPL13A, RPL14, RPL15, RPL18, RPL19,
RPL21, RPL22, RPL22L1, RPL23, RPL23A, RPL27, RPL29, RPL3, RPL30, RPL31, RPL34, RPL35, RPL4, RPL5, RPL6, RPL7, RPL7A, RPL8, RPL9, RPLP0, RPLP2, RPN1, RPN2, RPP14, RPP30,
RPRD1A, RPRD1B, RPRD2, RPS11, RPS12, RPS13, RPS14, RPS15, RPS16, RPS17, RPS18, RPS2, RPS20, RPS21, RPS25, RPS26, RPS27, RPS27L, RPS28, RPS3, RPS3A, RPS4X, RPS5, RPS6, RPS6KA1,
RPS6KA3, RPS6KA4, RPS6KC1, RPS7, RPS8, RPS9, RPSA, RPTOR, RRAGC, RRAS, RRAS2, RRBP1, RREB1, RRP1B, RRP36, RRP7A, RRP8, RSF1, RSL1D1, RSL24D1, RSPRY1, RTCB, RTKN, RTN1, RTN4,
RTRAF, RTTN, RUFY1, RUNX1, RUVBL1, RUVBL2, RWDD1, RXRA, RXRB, RYR1, S100A10, S100A11, S100A12, S100A14, S100A4, S100A6, S100A8, S100A9, SAA2, SAA4, SAAL1, SACK1A, SACK1G, SACK1H, SAE1,
SAFB, SAFB2, SALL1, SALL2, SAMD1, SAMD4B, SAMHD1, SAMM50, SAP130, SAP30, SAP30BP, SAP30L, SAR1A, SAR1B, SARDH, SARNP, SARS1, SART1, SASH1, SAT2, SAXO6, SBDS, SBF1, SBF2, SBSN,
SC5D, SCAF1, SCAF11, SCAF4, SCAF8, SCAMP2, SCAMP3, SCAP, SCARB1, SCARB2, SCARF1, SCARF2, SCCPDH, SCD, SCFD1, SCG5, SCGB1A1, SCGB1D1, SCGN, SCLY, SCML1, SCML2, SCML4, SCN7A, SCO2,
SCPEP1, SCRIB, SCRN2, SCTR, SCYL1, SCYL3, SDAD1, SDC1, SDC2, SDC4, SDCBP, SDE2, SDF4, SDHA, SDHAF3, SDHB, SDHC, SDHD, SDR9C7, SDSL, SEC11A, SEC11C, SEC13, SEC14L1, SEC14L2,
SEC14L3, SEC14L4, SEC16A, SEC16B, SEC22B, SEC23A, SEC23B, SEC23IP, SEC24A, SEC24B, SEC24C, SEC24D, SEC31A, SEC61B, SEC62, SEC63, SECTM1, SEH1L, SEL1L, SELENBP1, SELENOH, SELENON, SELENOO, SELENOP, SELENOT,
SEM1, SEMA4B, SEMA4C, SENP1, SENP2, SENP6, SENP7, SEPHS1, SEPHS2, SEPSECS, SEPTIN1, SEPTIN2, SEPTIN4, SEPTIN6, SEPTIN7, SEPTIN8, SEPTIN9, SERBP1, SERF2, SERINC1, SERINC3, SERPINA1, SERPINA10, SERPINA3, SERPINA5,
SERPINA6, SERPINA7, SERPINB3, SERPINB6, SERPINB9, SERPINC1, SERPIND1, SERPINF1, SERPINF2, SERPING1, SERPINH1, SERPINI2, SESN2, SET, SETD1A, SETD1B, SETD2, SETD7, SETDB1, SETX, SF1, SF3A1, SF3A3, SF3B1, SF3B2,
SF3B3, SFPQ, SFRP5, SFSWAP, SFTPA2, SFXN1, SFXN5, SGCA, SGCB, SGCD, SGCE, SGPP1, SGPP2, SGSH, SGTA, SH2B1, SH2D3C, SH2D4A, SH3BGRL3, SH3BP1, SH3BP2, SH3BP4, SH3BP5L, SH3D19, SH3GL1,
SH3KBP1, SH3PXD2A, SH3RF1, SHANK3, SHARPIN, SHB, SHBG, SHC1, SHFL, SHISA4, SHMT1, SHMT2, SHPK, SHROOM1, SHROOM2, SHROOM3, SHTN1, SIAE, SIAH1, SIGIRR, SIGLEC10, SIGLEC15, SIGLEC7, SIGMAR1, SIK2,
SIK3, SIL1, SIN3A, SIPA1, SIPA1L1, SIPA1L2, SIPA1L3, SIRPA, SIRT1, SIRT2, SIRT3, SIRT5, SIRT6, SIRT7, SIVA1, SKAP1, SKAP2, SKIC2, SKIC3, SKIC8, SKP1, SLAIN2, SLC10A1, SLC10A5, SLC11A2,
SLC12A4, SLC12A7, SLC13A5, SLC15A3, SLC16A1, SLC16A10, SLC16A5, SLC16A7, SLC17A1, SLC17A2, SLC19A1, SLC19A3, SLC1A2, SLC20A2, SLC22A1, SLC22A11, SLC22A7, SLC22A9, SLC25A1, SLC25A11, SLC25A13, SLC25A15, SLC25A17, SLC25A18, SLC25A19,
SLC25A20, SLC25A21, SLC25A22, SLC25A3, SLC25A31, SLC25A37, SLC25A39, SLC25A4, SLC25A45, SLC25A46, SLC25A47, SLC25A5, SLC25A6, SLC26A1, SLC27A2, SLC27A3, SLC27A5, SLC27A6, SLC28A1, SLC29A2, SLC2A1, SLC2A10, SLC2A13, SLC2A2, SLC2A4RG,
SLC2A9, SLC30A8, SLC30A9, SLC31A1, SLC35A1, SLC35A2, SLC35A5, SLC35B3, SLC35B4, SLC35D1, SLC35D4, SLC35E3, SLC37A2, SLC37A4, SLC38A1, SLC38A10, SLC38A3, SLC38A4, SLC39A14, SLC39A5, SLC39A7, SLC3A2, SLC43A1, SLC44A1, SLC44A2,
SLC46A1, SLC48A1, SLC4A1, SLC4A1AP, SLC4A2, SLC4A4, SLC4A7, SLC50A1, SLC51A, SLC51B, SLC52A3, SLC5A9, SLC66A2, SLC6A13, SLC6A4, SLC71A2, SLC7A1, SLC7A2, SLC7A5, SLC7A6OS, SLC9A1, SLC9A7, SLC9A9, SLC9B2, SLCO1A2,
SLCO1B1, SLCO1B3, SLCO2B1, SLCO4A1, SLIRP, SLK, SLPI, SLTM, SLU7, SLX4, SMAD2, SMAD3, SMAD4, SMAP2, SMARCA1, SMARCA2, SMARCA4, SMARCA5, SMARCAD1, SMARCAL1, SMARCC1, SMARCC2, SMARCD2, SMC1A, SMC3,
SMC5, SMG1, SMG5, SMG8, SMG9, SMIM1, SMIM22, SMIM3, SMIM44, SMN1, SMN2, SMPD3, SMPDL3A, SMUG1, SNAP23, SNAP29, SNAP47, SND1, SNF8, SNIP1, SNRK, SNRNP200, SNRNP35, SNRNP70, SNRPA,
SNRPA1, SNRPC, SNRPE, SNRPF, SNRPG, SNTA1, SNTB1, SNTB2, SNU13, SNW1, SNX1, SNX14, SNX15, SNX16, SNX17, SNX18, SNX2, SNX27, SNX3, SNX30, SNX5, SNX6, SNX9, SOAT1, SOAT2,
SOD1, SOD2, SOD3, SON, SORBS1, SORBS2, SORBS3, SORD, SORL1, SOS1, SOX13, SOX5, SOX6, SP100, SP3, SP8, SPAG1, SPAG16, SPAG9, SPAM1, SPAST, SPATA20, SPATS2, SPATS2L, SPCS2,
SPCS3, SPECC1, SPECC1L, SPG11, SPG21, SPHK2, SPI1, SPIC, SPINK1, SPNS1, SPPL2A, SPPL3, SPRED3, SPRYD4, SPTA1, SPTAN1, SPTB, SPTBN1, SPTBN2, SPTLC2, SPTY2D1, SQLE, SQOR, SQSTM1, SRC,
SRCIN1, SREBF1, SREK1, SRF, SRFBP1, SRGAP2, SRI, SRP14, SRP19, SRP54, SRP68, SRP72, SRP9, SRPK1, SRPK2, SRPRA, SRPRB, SRPX, SRRM1, SRRM2, SRRT, SRSF1, SRSF10, SRSF11, SRSF2,
SRSF4, SRSF5, SRSF6, SRSF9, SRXN1, SSB, SSBP1, SSBP3, SSH1, SSH2, SSH3, SSR1, SSR2, SSR3, SSR4, SSRP1, SST, SSUH2, ST13, ST20-MTHFS, ST3GAL2, ST3GAL6, ST6GAL1, STAB1, STAB2,
STAG2, STAM, STAM2, STAMBP, STAMBPL1, STARD10, STARD3NL, STARD4, STARD5, STAT1, STAT2, STAT3, STBD1, STEAP3, STEAP4, STIM1, STIM2, STING1, STIP1, STK10, STK11, STK11IP, STK17A, STK17B, STK26,
STK4, STMN1, STMN2, STOM, STOML2, STOX1, STRIP1, STRN, STRN3, STS, STT3A, STT3B, STUB1, STX10, STX17, STX18, STX4, STX5, STX7, STX8, STXBP3, STXBP5, SUB1, SUCLA2, SUCLG1,
SUCLG2, SUDS3, SUGP1, SUGP2, SUGT1, SULF1, SULF2, SULT1A1, SULT1A2, SULT1A3, SULT1A4, SULT1B1, SULT1E1, SULT2A1, SUMF1, SUMF2, SUMO1, SUN1, SUN2, SUOX, SUPT5H, SUPT6H, SUPT7L, SURF2, SUSD2,
SVIL, SYAP1, SYBU, SYCP2, SYDE1, SYMPK, SYNCRIP, SYNE1, SYNE2, SYNJ1, SYNJ2, SYNM, SYNPO, SYNPO2, SYNRG, SYPL1, SYT12, SYTL4, SYVN1, SZT2, TAB1, TAB2, TAB3, TACC1, TACC2,
TACO1, TACR1, TACSTD2, TADA2B, TADA3, TAF1, TAF10, TAF12, TAF15, TAF3, TAF6, TAF7, TAGAP, TAGLN, TAGLN2, TALDO1, TANK, TAOK1, TAOK2, TAOK3, TAPBP, TAPT1, TARBP2, TARDBP, TARS2,
TASOR, TASOR2, TATDN1, TATDN3, TAX1BP1, TBC1D1, TBC1D10A, TBC1D10B, TBC1D10C, TBC1D14, TBC1D15, TBC1D17, TBC1D22A, TBC1D22B, TBC1D23, TBC1D24, TBC1D25, TBC1D2B, TBC1D4, TBC1D5, TBC1D9B, TBKBP1, TBL1X, TBL1XR1, TBL2,
TBX2, TBX3, TBXA2R, TBXAS1, TCAF1, TCEA1, TCEA2, TCEA3, TCEAL4, TCEAL8, TCF12, TCF21, TCF25, TCF7, TCF7L2, TCIRG1, TCOF1, TCP1, TCTN1, TDO2, TDP1, TDRKH, TEC, TEK, TENT2,
TERF1, TERF2, TERF2IP, TESK2, TESPA1, TEX2, TEX264, TF, TFAP2C, TFCP2, TFE3, TFG, TFIP11, TFPI, TFPT, TFR2, TFRC, TGFB1I1, TGFBI, TGFBR2, TGIF1, TGM2, TGOLN2, THADA, THAP10,
THAP7, THBS1, THBS3, THEM6, THNSL1, THOC2, THOC5, THOP1, THPO, THRAP3, THUMPD1, THUMPD3, THY1, THYN1, TIMM10, TIMM13, TIMM50, TIMM8A, TIMMDC1, TIMP3, TINAGL1, TIPE2, TJAP1, TJP1, TJP2,
TJP3, TK2, TKFC, TKT, TLCD5, TLE3, TLE4, TLK2, TLN1, TLN2, TLR1, TLR3, TLR8, TM2D2, TM4SF4, TM4SF5, TM9SF1, TM9SF3, TMBIM1, TMC8, TMCC1, TMCO6, TMED1, TMED10, TMED2,
TMED4, TMED5, TMED6, TMED9, TMEM106B, TMEM11, TMEM115, TMEM119, TMEM120A, TMEM131, TMEM14B, TMEM176B, TMEM182, TMEM184B, TMEM192, TMEM204, TMEM205, TMEM230, TMEM245, TMEM248, TMEM255B, TMEM259, TMEM43, TMEM50A, TMEM62,
TMEM63A, TMEM63B, TMEM87A, TMEM87B, TMEM94, TMEM9B, TMF1, TMLHE, TMOD3, TMPO, TMPRSS2, TMPRSS4, TMPRSS9, TMT1A, TMT1B, TMTC1, TMX1, TMX2, TMX3, TMX4, TNFAIP3, TNFAIP8L2-SCNM1, TNFRSF10B, TNFRSF10C, TNFRSF14,
TNFSF14, TNIK, TNIP1, TNIP2, TNK1, TNKS2, TNNC1, TNNC2, TNNT3, TNPO1, TNPO3, TNRC18, TNRC6B, TNRC6C, TNS1, TNS2, TNS3, TNXB, TOE1, TOM1, TOM1L1, TOM1L2, TOMM20, TOMM22, TOMM34,
TOMM40, TOMM70, TOP1, TOP2B, TOPORS, TOR1AIP1, TOR1AIP2, TOR1B, TOR3A, TOX4, TP53BP1, TP53I11, TP53INP2, TP53RK, TPBG, TPCN1, TPD52, TPD52L1, TPD52L2, TPGS1, TPGS2, TPI1, TPK1, TPM1, TPM2,
TPM3, TPM4, TPMT, TPP2, TPPP, TPR, TPRA1, TPSAB1, TPT1, TPX2, TRADD, TRAF3IP2, TRAFD1, TRAK2, TRAP1, TRAPPC10, TRAPPC12, TRAPPC14, TRAPPC3, TRAPPC8, TRAT1, TREX1, TRIAP1, TRIB3, TRIM10,
TRIM11, TRIM2, TRIM21, TRIM24, TRIM25, TRIM28, TRIM33, TRIM35, TRIM38, TRIM41, TRIM47, TRIM5, TRIM56, TRIM65, TRIOBP, TRIP10, TRIP12, TRIP6, TRIQK, TRMT10C, TRMT11, TRMT1L, TRPM7, TRPV1, TRPV2,
TRRAP, TSC1, TSC2, TSC22D2, TSC22D4, TSFM, TSLIG3A, TSPAN17, TSPAN4, TSPAN5, TSPAN8, TSPAN9, TSSC4, TSTD1, TTC1, TTC21A, TTC28, TTC36, TTC38, TTC5, TTC7A, TTC7B, TTF1, TTF2, TTPA,
TTPAL, TTR, TTYH3, TUBA1C, TUBA4A, TUBB, TUBGCP2, TUFM, TUSC2, TUT7, TWF1, TXLNA, TXLNG, TXN2, TXNDC12, TXNDC15, TXNDC5, TXNL1, TXNL4A, TXNRD2, TYR, TYRP1, U2AF2, U2SURP, UAP1,
UBA1, UBA2, UBA6, UBA7, UBAP1, UBAP2L, UBASH3B, UBB, UBC, UBE2E2, UBE2E3, UBE2I, UBE2J1, UBE2L6, UBE2O, UBE2Z, UBE4B, UBIAD1, UBL5, UBL7, UBN1, UBN2, UBP1, UBQLN4, UBR1,
UBR4, UBR5, UBR7, UBXN1, UBXN2A, UBXN2B, UBXN4, UBXN6, UCHL3, UCHL5, UCK1, UFL1, UGDH, UGGT1, UGP2, UGT1A1, UGT1A3, UGT1A4, UGT1A6, UGT1A8, UGT1A9, UGT2A3, UGT2B10, UGT2B15, UGT2B17,
UGT2B4, UGT2B7, UMPS, UNC119B, UNC13B, UNC13D, UNC45A, UNC93A, UNK, UNKL, UPB1, UPF1, UQCR10, UQCRB, UQCRC1, UQCRC2, UQCRH, UQCRQ, URI1, UROC1, UROS, USB1, USF2, USO1, USP11,
USP14, USP15, USP20, USP21, USP24, USP28, USP32, USP33, USP34, USP39, USP40, USP42, USP47, USP48, USP5, USP6NL, USP7, USP8, USP9X, UTP14A, UTP18, UTRN, UVRAG, UVSSA, UXT,
VAC14, VAMP3, VAMP4, VAMP7, VAPA, VAPB, VARS1, VASN, VASP, VAT1, VAV2, VBP1, VCAN, VCL, VCP, VCPIP1, VDAC1, VDAC2, VIL1, VILL, VIM, VIPAS39, VIPR1, VIRMA, VMO1,
VNN1, VPS13A, VPS13C, VPS13D, VPS16, VPS26A, VPS26B, VPS29, VPS35, VPS35L, VPS37A, VPS45, VPS4B, VPS50, VPS52, VPS53, VPS72, VRK1, VRK2, VRK3, VSIG2, VSIR, VTI1B, VTN, VWA1,
VWA8, VWF, WAC, WAPL, WAS, WASF2, WASHC2A, WASHC2C, WASHC3, WBP1, WBP11, WBP4, WDFY3, WDHD1, WDR1, WDR11, WDR20, WDR24, WDR26, WDR33, WDR44, WDR45B, WDR46, WDR48, WDR59,
WDR7, WDR74, WDR77, WDR81, WDR83OS, WIPF1, WNK1, WNK3, WRAP53, WRNIP1, WWC1, WWC3, WWOX, WWTR1, XAB2, XDH, XIRP1, XPC, XPNPEP1, XPO1, XPO7, XRCC1, XRCC4, XRCC5, XRCC6,
XRN1, XRN2, XYLB, XYLT2, YAE1, YAP1, YARS1, YBX1, YEATS2, YIPF1, YIPF5, YJU2, YKT6, YLPM1, YPEL3, YRDC, YTHDC1, YWHAB, YWHAE, YWHAG, YWHAH, YWHAQ, YWHAZ, YY1, ZBED1,
ZBTB1, ZBTB2, ZBTB20, ZBTB21, ZBTB3, ZBTB44, ZBTB48, ZBTB5, ZBTB7A, ZBTB7B, ZC3H11A, ZC3H13, ZC3H14, ZC3H15, ZC3H18, ZC3H4, ZC3H7A, ZC3H7B, ZC3HAV1, ZC3HC1, ZC4H2, ZCCHC3, ZCCHC8, ZDHHC1, ZDHHC20,
ZDHHC5, ZEB2, ZFAND6, ZFC3H1, ZFHX3, ZFHX4, ZFP36, ZFP36L1, ZFP36L2, ZFPM1, ZFYVE16, ZFYVE19, ZFYVE26, ZFYVE28, ZFYVE9, ZHX1, ZHX2, ZHX3, ZIC1, ZKSCAN1, ZMAT2, ZMYM3, ZMYND8, ZNF106, ZNF112,
ZNF148, ZNF160, ZNF17, ZNF185, ZNF200, ZNF22, ZNF235, ZNF24, ZNF280D, ZNF281, ZNF318, ZNF326, ZNF335, ZNF358, ZNF362, ZNF385A, ZNF385B, ZNF395, ZNF407, ZNF414, ZNF417, ZNF444, ZNF446, ZNF462, ZNF471,
ZNF483, ZNF488, ZNF567, ZNF569, ZNF575, ZNF583, ZNF592, ZNF598, ZNF608, ZNF609, ZNF621, ZNF623, ZNF628, ZNF629, ZNF638, ZNF652, ZNF655, ZNF669, ZNF687, ZNF740, ZNF761, ZNF777, ZNF787, ZNF800, ZNF827,
ZNF829, ZNF830, ZNHIT2, ZNHIT6, ZNRF2, ZPBP, ZPR1, ZRANB2, ZSCAN29, ZSWIM8, ZXDC, ZYX, ZZEF1

Gene list: DIGESTIVE GLAND
